# IMPAD1

Organism: Homo sapiens
Source: Enrichr library BioPlex 2017
Set type: proteins that physically interact with the named protein or belong to its complex
Resource: http://bioplex.hms.harvard.edu/

Genes (16):
- TCTN2 (tectonic family member 2)
- MPPE1 (metallophosphoesterase 1)
- PCDHB11 (protocadherin beta 11)
- ENPP6 (ectonucleotide pyrophosphatase/phosphodiesterase 6)
- ATP1B3 (ATPase Na+/K+ transporting subunit beta 3)
- HTR3C (5-hydroxytryptamine receptor 3C)
- ST8SIA4 (ST8 alpha-N-acetyl-neuraminide alpha-2,8-sialyltransferase 4)
- TNFSF13B (TNF superfamily member 13b)
- CRP (C-reactive protein)
- UST (uronyl 2-sulfotransferase)
- CD1B (CD1b molecule)
- HLA-DRA (major histocompatibility complex, class II, DR alpha)
- PLTP (phospholipid transfer protein)
- HLA-DRB1 (major histocompatibility complex, class II, DR beta 1)
- PTCH1 (patched 1)
- MCOLN3 (mucolipin TRP cation channel 3)
